rRNA catabolic process
Macaca mulatta, Gene Ontology annotations

The chemical reactions and pathways resulting in the breakdown of rRNA, ribosomal RNA, a structural constituent of ribosomes.

Identifier: GO:0016075
Synonyms: rRNA breakdown; rRNA catabolism; rRNA degradation
Parent terms: is a RNA catabolic process; is a rRNA metabolic process
Child terms with annotated genes: nonfunctional rRNA decay (2)
Aspect: biological process
Evidence codes: IBA biological aspect of ancestor; IEA electronic annotation

Genes annotated directly: involved in, IEA (6):
- ERN2 (endoplasmic reticulum to nucleus signaling 2)
- SLFN11 (schlafen family member 11)
- TRIR (telomerase RNA component interacting RNase)
- SLFN5 (schlafen family member 5)
- SLFN12 (schlafen family member 12)
- SLFN12L (schlafen family member 12 like)

Genes annotated directly: involved in, IBA; IEA (4):
- DIS3L (DIS3 like exosome 3'-5' exoribonuclease)
- DIS3 (DIS3 homolog, exosome endoribonuclease and 3'-5' exoribonuclease)
- SLFN14 (schlafen family member 14)
- XRN1 (5'-3' exoribonuclease 1)

Genes annotated directly: involved in, IBA (5):
EXOSC9 EXOSC7 EXOSC5 EXOSC8 EXOSC4

Further genes annotated to more specific terms (2):
- RNF10 (ring finger protein 10)
- RIOK3 (RIO kinase 3)
